positive regulation of apoptotic signaling pathway (GO:2001235)
Caenorhabditis elegans, WormEnrichr library Coexpression Predicted GO Biological Process 2018

Set type: genes predicted for the term from their co-expression with genes already linked to it

Genes (171):
rps-10, Y32F6B.1, sma-10, M05D6.1, fat-2, aldo-1, Y51A2D.13, F25F2.1, ltah-1.2, F56F10.1, upb-1, lipl-5, T26E3.6, rps-20, trf-1, rps-16, pcp-1, spp-1, C38H2.2, slc-36.2, cgt-2, nspg-6, lon-1, rpl-14, tdo-2,
Y32F6A.5, oatr-1, tmem-135, Y51A2D.8, pmt-1, slc-17.6, B0303.11, cpr-4, cyc-2.2, Y7A5A.1, ubq-2, Y32F6A.4, gba-1, timm-23, ZK550.6, strt-10, lov-1, ZK354.6, Y47G6A.5, bcat-1, Y43F8B.19, C55B7.10, swt-1, tag-329, C14C10.1,
mab-3, fat-4, lias-1, asp-1, F32H5.1, Y71G12B.27, gbh-2, glc-1, pbo-4, hpd-1, aman-3, catp-7, cyp-33C7, rpl-31, zipt-2.2, rpl-15, unc-27, cpr-6, F26A3.4, acl-7, Y38H8A.4, cpz-2, pyk-2, rpl-35, spe-8,
asp-3, spl-1, ZK354.2, nduv-2, mpk-2, K11C4.1, rps-19, zip-3, cyc-2.1, asp-5, F36H12.9, sulp-7, mps-3, bas-1, haf-9, gas-1, lfe-2, scrm-6, got-1.2, cyn-2, R08F11.1, apy-1, fat-6, rpl-22, pkd-2,
csq-1, rps-9, vha-20, R12E2.13, nhr-80, F38E1.3, gcp-2.1, gpd-3, elo-8, tni-3, C31H5.6, aagr-1, acox-1.6, T19D12.5, asg-2, lgmn-1, rpl-10L, fshr-1, sid-2, T15B12.2, sgk-1, mlc-2, gta-1, ctsa-1.2, Y51A2D.1,
rack-1, ctl-2, K07A3.3, W03D8.8, daf-22, pgp-3, oaz-1, cpz-1, Y39G8C.2, smf-3, vha-6, rpl-24, ech-7, Y105C5A.24, inx-16, abt-4, Y38F2AR.12, rpl-9, nlp-40, asp-6, nkb-2, C26B9.5, C14A4.13, fat-1, rpl-34,
zipt-2.1, aat-6, F32B4.2, K12H4.7, dhs-28, mans-2, K07E3.4, C05C12.1, kynu-1, nhx-8, rps-5, F35C8.5, dhhc-12, Y18D10A.23, rps-14, C08F8.6, R102.4, asp-2, F17E9.3, spp-5, haf-4
